# peroxisome biogenesis disorder 10A

Organism: Xenopus laevis
Source: Alliance of Genome Resources disease annotations
Evidence codes: IEA electronic annotation

A Zellweger syndrome that has material basis in homozygous mutation in the PEX3 gene on chromosome 6q24.

Associated genes (1):
- pex3.L (peroxisomal biogenesis factor 3 L homeolog): implicated via orthology, IEA based on PEX3 (Hsa)

Identifier: DOID:0080484
Synonyms: PBD10A; peroxisome biogenesis disorder 10A (Zellweger)
Parent terms: is a peroxisomal biogenesis disorder; is a Zellweger syndrome
